WHIM syndrome
Homo sapiens, DisGeNET, all sources

UMLS: C0472817
Class: Disease or Syndrome

Score 0.3 or more (1):
- CXCR4 (C-X-C motif chemokine receptor 4)

Score 0.1 to 0.3 (1):
- CXCL12 (C-X-C motif chemokine ligand 12)

Score below 0.1, mostly text-mined (8):
- GRK3 (G protein-coupled receptor kinase 3)
- CSF3 (colony stimulating factor 3)
- FLNA (filamin A)
- ITK (IL2 inducible T cell kinase)
- MYD88 (MYD88 innate immune signal transduction adaptor)
- RAC2 (Rac family small GTPase 2)
- CORO1A (coronin 1A)
- ACKR3 (atypical chemokine receptor 3)
